# A-673

Organism: Homo sapiens
Source: Harmonizome dataset Klijn et al., Nat. Biotechnol., 2015 Cell Line Gene Expression Profiles
Set type: cell line
Association: gene-cell line associations by differential expression of gene across cell lines
Measurement: gene expression by RNA-seq

High expression (795):
DLG2, SLC5A6, DNAL4, PSMC3, SMPD1, EXOC6B, NRDC, SLC30A3, LOC100506870, ABHD6, TAF6L, AMBRA1, MACROH2A2, APBB1, CAD, GLG1, HOOK1, MIR761, ATXN7L1, ARFGAP2, MAP2K5, CSPG5, CAPRIN1, KCNN1, LINC01547,
DCLRE1A, ADGRG2, LOC100653137, CDH23, RPPH1, NPTXR, CD99, OLFM2, SORD, AK7, ATG13, FADS1, KBTBD4, CSTPP1, RNA28S5, FZD1, TBC1D15, RAB3IL1, ZNF408, GSTM4, FZD4, HNRNPUL2-BSCL2, CCND1, AKAP7, RNU2-1,
RNU2-2, DPYSL2, MADD, CKAP5, API5, FCGRT, SKA3, YPEL5, HNRNPUL2, DNAJC24, TRIM44, SNORA73B, H1-4, ABTB2, TMEM109, KDSR, JAK1, PLPP6, CARHSP1, DNAJC12, H4C3, GANAB, RGL1, BMPR1A, MFN2,
RN7SK, CHAF1B, KIF18A, CRLF1, WDFY2, DPF2, SNORA73A, CCDC86, NCKAP1L, H3C2, LINC00294, GRK5, SIK3, ACP2, INCENP, ZRANB2-AS1, ZC3H13, SNX18, NPHP4, H2AC12, SSRP1, FADS2, GSTM1, FDX1, FUS,
VMO1, WASF1, SIM2, PPARGC1B, POLA2, RMRP, ZNF704, PCDHGA11, UBE3D, STEAP1, RDX, SF3A1, POLDIP3, SNORD67, NDUFS3, CACHD1, DAPK1, PPM1F, PIN1, CCDC157, TOR1B, CLUL1, METTL22, PGF, TCP11L1,
TCF12, SPATA6L, KHK, TTC17, BUB1B, STIP1, PCDHGB5, FAM156A, CACNB2, KCNAB3, NUP160, PTPN13, ARHGAP19-SLIT1, PACS1, EPB41, LOC100286925, FHL3, EIF3M, PSMB5, RERE, H4C5, B3GNT1, ASAP1, IRS2, TTC21B,
LIG1, LTK, SAMD14, ARHGEF12, SMPD5, COL5A3, PCDHGA6, FNBP1, TIPARP-AS1, LONRF1, WWOX, EXT2, SZRD1, PDE4A, CNTROB, EGR2, SCARNA10, SSBP4, ELP4, DGKD, GSTM2, SCARNA2, CHD3, ALKBH3, RNF26,
MTCH2, PREX1, RCN1, LIPT2, ALG9, CSRP1, KDM4D, VCP, CALM1, TEAD2, PTPN9, PSMC1, CADPS2, BDP1, ARHGAP19, TTC28, ID2-AS1, RCOR1, ARL14EP, DHFR, APIP, ZIC2, SMARCD1, PTPMT1, TYSND1,
PCDHGA7, ATP11C, LIN7B, SCRIB, FUZ, HMGB1, MED16, IPO5, SAE1, LBH, HSD17B12, PCDHGB1, DAPK2, SNORA53, PKIG, PTCHD3P1, SNORD97, ARL6IP6, FBXO3, PCDHGB4, KATNB1, PCDHGB3, ZNF703, WIZ, PCDHGA5,
PCDHGC4, MAP1A, MIR937, OPLAH, PCDHGA9, PROSER2-AS1, PCDHGB2, ADGRA2, PCDHGC5, FNBP4, COMMD9, PCDHGA8, PAPPA, PCDHGA4, L3MBTL3, PCDHGA2, PCDHGA1, EFNB1, FUNDC1, PCDHGA3, INO80E, NOS1AP, NAT10, SNORD25, PRMT6,
CRY2, ARHGAP17, LIAT1, PCDHGA10, PCDHGB6, CCDC9, CCDC34, CPNE7, CYC1, XRCC1, DYNC2H1, EPC1, PAPSS1, RAVER2, MCM5, PCDHGB7, FAM168A, PCDHGA12, GRIP2, MPDU1, ZSWIM9, LIN7C, IL1RAP, MIPEPP3, MTA2,
RECQL4, HIRIP3, LMNB2, STEAP2, SNORA23, MIR1281, SAC3D1, ARHGAP1, DMAC2, AK3, MARCHF1, ANKRD24, TMEM240, BANF1, DRD4, TRAPPC9, C8orf82, MYO10, CHEK1, DNMT1, TNS1, ANTXR1, PCDHGC3, ADAT3, EMILIN2,
SLC15A2, ZDHHC21, HES1, ANKRD42, CHN2, METTL15, UBA1, KATNAL1, NOSIP, CDH24, JADE3, KHSRP, SLC10A7, SMC1A, GNG3, DCLRE1B, CPEB2, GRIK1, SMYD5, IMMP1L, MNS1, FOXRED1, LOC145783, MED19, PALS1,
H2BC13, TRIM3, EGF, H2AX, SLC35C1, TULP3, BOP1, KIFC3, IGFBP2, PDHX, PTBP1, DLX2, NEB, SGSM3, FAM219A, VPS4A, PEX16, PPP5C, SLC26A2, TMEM135, SF3B2, VPS37D, CRIP2, GARRE1, TTLL12,
CITED2, JCAD, SMARCC1, CHAF1A, STK40, CLN8, PUF60, XPC, GTPBP1, KLC2, GAL3ST3, MIR4745, KIAA1217, PLD3, CCDC106, ARHGAP39, FBF1, RBM44, COLGALT2, BSG, MGARP, CARD8, NRGN, EP400, TRIM35,
ATF7, PRKCSH, SP2, DYNC1LI1, TRPM4, MRPL57, AAAS, NHLRC2, TMEM200B, ZSWIM6, POU6F1, CHORDC1, CAV1, PDE8A, MCM2, CORO6, KANK2, SPIN1, POLD3, DDR2, SHF, MT1F, RHBDD3, PIPOX, C4orf36,
TRAF6, ZFTA, H3C4, LOC100652999, PRR5L, GPR162, PHF21A, SYNGAP1, RFXAP, UBE2G2, DCHS1, TEDC2, HPX, KIRREL1, PAX6, SLC35F2, LOC100507547, ARHGEF40, CPSF7, H2BC7, CBFB, GAR1, ATP1A1, SKI, SH3PXD2A,
SAMD4B, KCTD17, KDM5C, POLR2A, CCDC171, TMPO-AS1, KLHL26, POLE, UQCC3, RFX1, MAPK8IP1, ADAMTS4, TRIM69, CYTH2, XXYLT1, C1orf226, NAF1, NCAPD3, SNORD22, POGLUT3, MRI1, LRFN4, PNMA2, CDCA5, CDH4,
GRIK5, CCDC102B, PPFIA3, COCH, SLIT2, HYOU1, COG7, SPATA33, PRR12, SAFB2, LOC100130027, ATP1A1-AS1, DLG4, PTPN14, MIR3940, BAHCC1, DLAT, STAR, ANKRD13B, TPSG1, TNC, SAMD11, NGFR, LOC145694, FAM89B,
IKZF2, AMN1, MIR3917, CD320, AASS, RIPOR3, UHRF1, CGGBP1, TIPE1, ACCS, H2AC17, LRP4-AS1, RBM10, MUM1, ZNF213, ORC1, TRDMT1, USP6NL, NRM, RANBP3, H2AC7, USP33, BUD13, UMPS, DGKZ,
PRIMPOL, SH2B3, DIAPH3, SPATA13, STAMBPL1, FARP1, RIF1, RCN3, FGF11, CDK14, DDB2, OGG1, TKFC, U2AF2, TRIM54, RGS12, MEIS1, ZNF517, ARTN, SLX9, TUBA1B, VPS28, ZC3H3, CARD8-AS1, ERCC6L2-AS1,
FERMT3, SPA17, CASP7, RHOBTB2, LOC100506071, LRRC70, KCNJ14, CA11, CC2D2A, F2R, MLLT11, PLK1, CELF5, FEN1, PCNX1, SLC18B1, HNRNPM, RANGAP1, FXR2, ITM2C, MIR641, B9D2, SMARCA4, PAQR5, ATXN7L2,
NUP35, ZC3H4, UBR4, HSF1, GDF11, PLIN5, IGF2BP1, HAUS8, SF3A2, ZFTRAF1, CCDC97, LOC100128288, CCS, RN7SL1, IGHMBP2, BSCL2, RTN3, CD79A, KALRN, SMAD9, SPINDOC, ZNF428, LOC100507437, TTL, CACNA1H,
ERF, TMEM151B, MIR636, QSER1, TNFRSF10D, DIXDC1, MTHFD1, SCARNA16, CD99P1, ADO, SH3GL1, C4orf46, SART1, FAM43A, CDC40, POLRMT, ACRBP, PFAS, EMILIN1, CCHCR1, ZC3H7B, SMARCA5-AS1, MTFP1, ENPP1, SNX15,
ZNF653, GRK4, OTUB1, KCNH3, SNRNP70, NR1H3, KCND1, WASHC2A, MIR4749, EXOC3L1, MAMSTR, DCAF15, LINC01963, LOC100133315, SRCAP, MEX3A, TTC13, CDT1, CELF1, PCCA, VPS37C, H2BC17, ZNF618, MYEOV, KLHL13,
XPA, RP2, CDC45, PTS, SNAPC2, DPY19L3, RUVBL1, CLMP, CLDN1, RABL6, USB1, PRMT5, PDSS1, LRRN4CL, CSTF3, C8orf33, OIP5, CEP112, MMAB, ACTA2, PRC1, KIF4B, VRK1, KIAA1958, SVBP,
PPP2R1A, H2AC11, ADD1, DPAGT1, LOC100653061, DNMT3A, TMEFF1, WWC3, KAT5, HCN2, ST3GAL3, SLC29A2, KBTBD3, MICU2, GTPBP6, PRPF19, CSNK1G2, STIM2, HIPK3, OSBPL6, RAPSN, TIMM13, BRMS1, PCGF3, SEC11C,
DVL2, SIRPA, TNXB, LOC644762, SNORD29, LEPROTL1, PTGDR2, TIPARP, ARL2-SNX15, BORCS7-ASMT, SSR3, MAN2A1, WDR18, TFCP2, GYG2, IQCN, SNORD10, SNORA57, SCLY, NUDT15, CAMK1, ZNF154, MED25, CABIN1, ILF3,
NCAPH, DDIAS, ABCC4, MBD3, SLC35A4, RBFOX2, PADI2, HARBI1, CCDC77, TMT1B, NUMA1, USP5, RBM23, PEX14, METTL3, HOXC6, TMEM59L, VARS1, SNORD30, SCAMP4, EXOC6, CACNA1I, SCARNA12, ALS2, KLHL29,
POLD1, IPO13, AGAP2-AS1, MCM7, MYBPC3, NOC2L, GATAD2A, MCRIP1, GTF2F1, ZNF16, ADCK1, YJU2, MCM10, UNKL, TPGS1, ERCC1, ZNF589, ZNF532, MIR3655, OBSCN, LOC100129518, LMF1, SAP30, KIF3C, VPS51,
GABBR1, CYB561A3, FECH, ECSIT, NYAP1, SMG6, DHFR2, WDFY1, PRELID2, ZMYND11, MKRN2, AS3MT, DIRAS1, CUL5, MFAP4, PLEKHG2, CACNA1G, KYAT1, FCGBP, TUBB4A, ZBTB3, TCF7L1, NAIP, FANCE, SEC14L1P1,
STT3A, PPP2R5D, CHID1, EMSY, CNTF, LRP6, WWC2, HSDL2-AS1, EIF2B2, MARK4, RND2, TSPAN9, LRRC17, PANX1, PMF1-BGLAP, MBD6, GNB4, HNRNPL, FHAD1, ZNF18

Low expression (774):
FUT8-AS1 CPEB4 GYG1 GALNT1 RUNDC1 NPEPPS SFMBT1 BECN1 CNTD1 LOC401068 B3GNT2 PTPN18 MIR635 NMRK1 TSGA10 TMEM165 TAS2R5 WIPI1 SLC43A2 SDAD1 AIG1 CCDC43 FCHO2 C1GALT1 MANBA
NIPAL2 TCP11L2 B3GALNT2 CLEC2D GGNBP2 RASL11A SLC41A2 RBP5 FUT8 PRDM12 YTHDC1 OSTF1 F12 LINC00921 PLEKHF1 TGFBR1 MTHFS NOL4L FAM81A DUSP10 RAB27A AASDH LOC100131373 ANKRD37 NUDT16
CWC25 MAP3K14-AS1 RPL23 ST20-MTHFS FHIT IRF2BP2 TMEM59 NFKB1 EXOC1 C1orf53 ZNF830 TTC12 RPL19 SLU7 MSL1 ASL PTPRB EPB41L4B PPM1H TBC1D12 KLHL10 EFCAB13 EIF1 SLC12A2 FHIP1A
GRB10 TMCC3 UBA6 GM2A TNS3 PGCKA1 FZD5 STBD1 APOBR RETREG3 PBX3 HOXA3 MRPL10 CYSRT1 HYKK SLC25A27 RYBP LOC100506753 SNX14 HAGHL LOC100129781 CMTM7 YPEL2 ZNG1F HMGN2P46
CREBRF ARHGAP27 FOXN3-AS1 RADX SPAG4 FAM47E-STBD1 RPL27 LDLRAD1 PTPDC1 ATXN7L3 POLR2B YWHAZ TTC7A KDM4C SHROOM1 TUSC2 LOC440434 GRN ABCC11 SRP72 NOX1 SLC25A43 LRRC37A4P ADAP2 GATAD1
KIF21A DCUN1D4 RUNX1 SPIN4 STK10 TAX1BP1 RPRD1B CNOT6L SP140 MRNIP DHX8 ZEB1-AS1 TLE6 UNC93B1 RDH10 CASS4 RBM34 ARID4B MGAT5 DNASE1L1 ACVR1C NSF ARAP2 NOA1 VPS25
LOC100507554 CCNE1 TIGD2 LOC374443 HESX1 C2orf15 LOC100131347 S100A14 WIPF2 FBXW11 SKAP2 TNNC1 BMP8B SCRN2 RAP1GAP2 PDLIM1 DENND1B COMTD1 MED7 GSDMA ATG4A SLC2A11 NAV2 PTGR3 HERC3
MGC16142 ARHGAP27P1 FIP1L1 LACTB UTP6 SDC1 CREG1 PDE5A RPS6 FH KCTD1 TLR9 GCNT2 TLCD4 GCNT1 THEM4 LIG3 SPAG1 GSAP THOC7 SUZ12 RPL14 SLMAP SDCCAG8 LINC01588
CD55 PRAG1 SPATA32 TRIQK ZDHHC23 MLANA PTGS1 LINC00467 TMEM40 SAMTOR COA3 LTC4S DPY19L2P3 ATP11A CCDC122 MIOS TMF1 CFAP53 HEBP2 ORMDL3 FAM167B SERPINI1 ACSL1 SOAT2 HIGD1B
GRSF1 TOB1 EIF2AK3 ARHGAP5-AS1 CNOT8 PTK6 PSEN2 LOC646778 SNX10 PRKAR2A-AS1 MAPK9 TRPC4AP MROH1 STAT5B RANBP17 TRIM7 CLINT1 PERP PTPRM ERGIC1 SUOX FRMD4B FBXL20 LACC1 KCTD3
SLC25A36 C1orf220 ESPN PDE12 PPARA TSHZ1 GOLGA2P5 FAH CACNB4 ADSS1 ICA1 DAAM1 RC3H1 UPK2 TEFM BRI3 COPRS B4GALT7 ACKR2 GRHL1 LAPTM5 ZBTB32 TRPC1 NAGLU TACC2
LINC00957 SPCS1 LOC100129046 DNAJC7 LOC100130547 ARHGEF3 LARP1 SPATA17 RAPGEF4 PRKCE MGAT4B RASGRP1 RPS6KA1 PPIC LONRF3 ALS2CL HPCAL1 DOCK9 MFAP3 TTC39B TMEM182 ATOSA EEF2K NKX3-1 BHLHE40
FMN1 STARD3 LBX2-AS1 TMED9 GCSAM KIF16B EOGT DENND1A CDK12 ERCC6 LOC100130157 FAM174A NCEH1 LINC01278 MX2 TMEM14A DECR1 ATXN7 IRF5 SYT15 SUCLG2 SPECC1 MATN1 MKRN1 AOC2
KIAA1549 MLX TMUB2 TP53I3 TBC1D3 DHDH DELE1 METRN LITAF SS18L2 ZNF503 LBX2 ABHD17C ROGDI LRP8 FTCDNL1 HOXA-AS3 B4GALT4 TPRA1 MGAT4A LARGE1 FBXL17 RHOA HYAL1 TLE1
SERINC2 CCDC69 TOMM7 WHAMMP3 TMEM64 SEC11A LOC100506674 DNAAF1 BAIAP2L1 TP53TG1 CCDC13 UBE2E2 C2orf72 RAD51L3-RFFL SLC30A4 THAP6 GUCY2C DEPTOR RASGRP3 OAS2 DHRS7 DDX52 RALGPS2 CP REPS2
TNK2 FGGY RNF224 EMC2 GPR155 RAB27B PRKCD HIBADH PDK3 TBCE PSME3 TNFRSF25 STX17-AS1 SRGAP3 GOSR2 SLC22A5 SQSTM1 NOD1 ATP6V0E1 NME6 MXD3 ELOVL7 PKD1L1 ZCCHC9 SLC16A6
TOMM20 CTNNB1 PLEKHM1 OXR1 SLC12A2-DT MYO6 ENOPH1 PPP1R13B GAA CD22 FAM185A TAF15 SPRYD7 MIEN1 SLC25A38 ARHGEF9 SYCP2 AATF FER1L4 PRICKLE2 C1RL CCDC6 CCDC78 SMARCE1 C3orf62
MED24 ARF4 POLR2J2 C1RL-AS1 TASOR TRABD2A CIMAP1B MMP25 CATSPERG ANKRD27 SYBU RACK1 DENND4C NCOA4 NUDT9 CHAD PRR7-AS1 C3orf52 ABHD5 VAMP8 GRID2IP UPK3BL1 HLA-F-AS1 YIPF1 CBX3
CDV3 ALDH3B1 LOC646762 HPS3 LOC257396 UGP2 ABHD14A-ACY1 DCP1A CFAP184 TCAP BCAR3 PPM1K DNAH3 CDIN1 PWWP2A PNPO LOC100130093 SP140L CDC27 NINJ1 PIK3IP1 APBB2 BTG1 GRIP1 PRDM1
LYST SLC25A5 NBR1 QDPR NPHP3 ZDHHC14 PLAAT3 FLVCR2 RNF103 YTHDF1 ELFN2 ACBD4 RNF157-AS1 SLC13A4 F11R CCNG2 MOCOS LOC400927 CISD3 MYO7A CCT6B DNAH6 HERC6 SLC25A39 RFFL
MIR4271 MBP CCDC88B KRT7 TRIM47 ARSG CPPED1 CAPZA2 NMD3 LOC100132240 AMDHD1 TMEM86A BABAM2 UGGT2 IFI30 PHACTR2 LRRIQ3 ZNF621 EXD2 PGBD3 ZNF675 HIVEP2 PGAM2 OSBP2 RNF32
UTP3 EIF3H HBP1 MAPKAPK2 PABPC1 RPSAP9 TXNDC11 ZNF681 JAZF1 TKT TSPAN1 GALR2 NLRX1 LOC148709 ZNF815P MED1 PIP4P2 PCAT6 SDSL RFT1 PLPP3 HLA-DMA FBXO48 LOC100132731 RAB5C
KCNK6 GPR157 SLC25A26 MPZL3 RPL19P12 ZNF396 RUFY1 ANXA4 MAP3K14 NMT1 POLR2J3 KLF9 SAP30L CNFN FOXO3 OGFRP1 THSD1 PPP1CB HGD SIPA1L3 DSG2 ZNF12 UBLCP1 NUP54 PSMB3
AZIN1 CSGALNACT1 TMEM229B PDE4C TMEM9B ACY1 MAP3K21 COG2 FNIP1 GREP1 CRPPA NEK4 NEDD4L ZNF44 STXBP1 ABHD14B SLC35F5 LOC642441 CMTM8 RELL1 LINC03124 SPTY2D1 PMS2P2 KCNN4 AP1G2
TDRKH CFAP20DC MT-TG MACROD2 MRPL45 TFAP2C TMEM238 USP12 MAGI3 CIMAP2 ALG13 DCBLD1 TTLL9 RAB29 TBC1D9B ZFAND6 GAS6 MIR4701 RNASET2 NT5C1B KIF26B ABCG2 SCFD1 DYNLL2 SNX25
AMD1 RNF157 NPHP3-AS1 MATN1-AS1 HDAC11 TBC1D8 HSPA4L STX16 ANKRD28 LRP2BP FHDC1 OSR2 ZBTB11 RASSF4 ZFP62 MIR4793 ELK4 TXN REST MITF SPON1 ACAA1 DCAF1 CERS6 ZNF91
MLLT6 FAM47E ANKS6 ZNF440 LRP10 KCP CMPK1 LIN54 EFCAB14 CD2AP GALNT18 SACM1L TLDC2 NUP42 CDNF ACBD3 SRI LOC642236 CFL1P1 RPS21 SYNRG PSCA MECOM MIR3911 TMEM51
RAET1K CPNE3 NFS1 DRAM2 FCHSD1 SLC2A1 CDRT4 FMNL1 ATP8A1 MFSD1 DDIT4 CYLD RNF13 MXRA8 VIRMA PDCD10 HSD17B1 MIR3936HG PTP4A1 NHS SH2D4A JMJD4 EXOC8 LURAP1L TBC1D8B
ZNF165 PGM1 GCA WNT9A RABGEF1 KIAA0040 C6orf62 SLC2A6 PCYOX1L GMPPB CFAP418 SNORA21 RARS1 CCDC192 BROX GDPD5 HIGD2A DNAJC6 CHST11 HIGD1A CHIC2 ORAI3 MOB3B JUNB ZBTB7B
ZNF107 MPPE1 ANKEF1 CHML LTBP1 LMAN2 MARCHF3 MAN1A1 ALG1L2 MRAS GRK6 ZNF799 RIOK3 CYB561D2 CARD10 ATP6V1H CYP2U1 XKR9 EIF1B DLEC1 FAF2 ARHGAP30 ATP6V1E2 MIR1307 KLHL12
PPP2R5A ZNF763 BCL10 RIMKLA CCNI GJD3 LOC100507419 SLC44A1 OTULIN MRPL37 FUCA2 BBX ZC3HAV1 FUT1 PRR7 CASK GGPS1 RNF19A CMIP CLOCK GPX2 YWHAB SP100 GREB1L
